Organism: Danio rerio
Source: Gene Ontology annotations
Aspect: cellular component
Evidence codes: IBA biological aspect of ancestor

Genes annotated directly (1):
- sec61g: part of, IBA

GO term: Ssh1 translocon complex
A translocon complex that contains a core heterotrimer of alpha, beta and gamma subunits, and may contain additional proteins (translocon-associated proteins or TRAPs); in budding yeast the core proteins are Ssh1p, Sbh2p, and Sss1p. The Ssh1 translocon complex is involved in the cotranslational pathway of protein transport across the ER membrane, and recognizes proteins bearing strongly hydrophobic signal sequences.
Identifier: GO:0071261
Parent terms: is a translocon complex
